Cell type: Neuronal Cell (Axon Only), Kidney
Species: Mus musculus
Database: CellMarker 2.0
Papers: Representation and relative abundance of cell-type selective markers in whole-kidney RNA-Seq data. Kidney international 2019 (PMID 30826016)
Tissue: Kidney
Condition: normal

Marker genes (8):
- Bdnf (brain derived neurotrophic factor): experiment (PMID 30826016)
- Map2 (microtubule-associated protein 2): experiment (PMID 30826016)
- Nefl (neurofilament, light polypeptide): experiment (PMID 30826016)
- Nes (nestin): experiment (PMID 30826016)
- Ngf (nerve growth factor): experiment (PMID 30826016)
- Slc18a2 (solute carrier family 18 (vesicular monoamine), member 2): experiment (PMID 30826016)
- Stx1a (syntaxin 1A (brain)): experiment (PMID 30826016)
- Vamp1 (vesicle-associated membrane protein 1): experiment (PMID 30826016)
